# globoside biosynthetic process

Organism: Sus scrofa
Source: Gene Ontology annotations
Aspect: biological process
Evidence codes: IEA electronic annotation

The chemical reactions and pathways resulting in the formation of gobliosides that begins with the synthesis of a tetrasaccharide core GalNAc-beta-1,3-Gal-alpha-1,4-Gal-beta-1,4-Glc-ceramide. This core can be further elongated with the sequential addition of various carbohydrate units.

Genes annotated directly (2):
- PLEKHA8 (pleckstrin homology domain containing A8): involved in, IEA
- ST3GAL2 (ST3 beta-galactoside alpha-2,3-sialyltransferase 2): involved in, IEA

Identifier: GO:0001576
Synonyms: globo-series glycosphingolipid biosynthesis; globoside anabolism; globoside biosynthesis; globoside formation; globoside synthesis
Parent terms: is a globoside metabolic process; is a glycosphingolipid biosynthetic process
